Gene set: Oral_mucosa (part 4 of 4)
Species: Homo sapiens
Database: Enrichr library Jensen TISSUES
Set type: genes or proteins expressed in a tissue or cell type
Resource: http://tissues.jensenlab.org/

Genes, continued:
SETD1A, SETD2, SETD3, SETD4, SETD5, SETD6, SETD7, SETD9, SETDB1, SETDB2, SEZ6, SF1, SF3A1, SF3A2, SF3A3, SF3B1, SF3B2, SF3B3, SF3B4, SF3B5, SF3B6, SFMBT1, SFMBT2, SFN, SFPQ,
SFR1, SFRP5, SFSWAP, SFT2D1, SFT2D2, SFTPA1, SFTPA2, SFTPC, SFXN1, SFXN2, SFXN4, SFXN5, SGCA, SGCG, SGCZ, SGF29, SGK1, SGMS1, SGO1, SGO2, SGSH, SGSM2, SGSM3, SGTA, SH2B2,
SH2B3, SH2D1B, SH2D3A, SH2D3C, SH2D4A, SH2D4B, SH2D5, SH2D7, SH3BGRL2, SH3BP2, SH3BP4, SH3BP5L, SH3D19, SH3GL1, SH3GL2, SH3GLB1, SH3GLB2, SH3PXD2A, SH3PXD2B, SH3RF3, SH3TC2, SHANK1, SHANK2, SHARPIN, SHB,
SHC1, SHC2, SHC3, SHCBP1, SHE, SHFL, SHH, SHISA5, SHISA6, SHISAL1, SHLD1, SHLD2, SHMT1, SHMT2, SHOC2, SHPK, SHPRH, SHQ1, SHROOM2, SHROOM3, SHROOM4, SHTN1, SIAH1, SIDT1, SIGLEC5,
SIGLEC6, SIGLEC8, SIGLEC9, SIGLECL1, SIGMAR1, SIK1, SIK2, SIK3, SIKE1, SIL1, SIM1, SIN3A, SIN3B, SIPA1, SIPA1L1, SIPA1L2, SIPA1L3, SIRAL1, SIRPB2, SIRPD, SIRT1, SIRT3, SIRT4, SIRT5, SIRT7,
SIT1, SIX2, SIX4, SIX6, SKA1, SKA3, SKI, SKIC3, SKIC8, SKIDA1, SKIL, SKOR1, SKOR2, SKP1, SKP2, SLAIN1, SLBP, SLC10A3, SLC10A6, SLC11A1, SLC11A2, SLC12A2, SLC12A3, SLC12A4, SLC12A7,
SLC12A8, SLC13A1, SLC13A3, SLC13A4, SLC13A5, SLC14A1, SLC14A2, SLC15A1, SLC15A3, SLC15A4, SLC15A5, SLC16A1, SLC16A12, SLC16A14, SLC16A2, SLC16A3, SLC16A4, SLC16A7, SLC16A9, SLC17A3, SLC17A9, SLC18A2, SLC19A2, SLC19A3, SLC1A1,
SLC1A4, SLC1A5, SLC1A6, SLC20A1, SLC22A16, SLC22A17, SLC22A2, SLC22A23, SLC22A3, SLC22A7, SLC23A3, SLC24A2, SLC25A1, SLC25A10, SLC25A11, SLC25A12, SLC25A17, SLC25A20, SLC25A21, SLC25A22, SLC25A23, SLC25A24, SLC25A26, SLC25A27, SLC25A30,
SLC25A32, SLC25A33, SLC25A36, SLC25A37, SLC25A38, SLC25A4, SLC25A42, SLC25A5, SLC25A53, SLC25A6, SLC26A1, SLC26A11, SLC26A6, SLC26A8, SLC27A3, SLC27A4, SLC27A6, SLC28A2, SLC28A3, SLC29A1, SLC29A2, SLC2A1, SLC2A10, SLC2A14, SLC2A3,
SLC2A5, SLC2A6, SLC30A2, SLC30A5, SLC30A6, SLC30A7, SLC30A9, SLC31A2, SLC33A1, SLC35A2, SLC35A3, SLC35B3, SLC35B4, SLC35E1, SLC35E2A, SLC35F2, SLC35F3, SLC35F4, SLC35F5, SLC35F6, SLC35H1, SLC36A1, SLC36A4, SLC37A2, SLC37A3,
SLC38A10, SLC38A11, SLC38A12, SLC38A2, SLC38A4, SLC38A5, SLC38A7, SLC39A10, SLC39A13, SLC39A14, SLC39A2, SLC39A3, SLC39A5, SLC39A6, SLC39A8, SLC39A9, SLC3A2, SLC41A1, SLC41A2, SLC41A3, SLC43A1, SLC43A3, SLC44A5, SLC46A3, SLC47A2,
SLC4A10, SLC4A11, SLC4A1AP, SLC4A2, SLC4A3, SLC4A5, SLC4A8, SLC4A9, SLC51B, SLC52A3, SLC5A1, SLC5A10, SLC5A12, SLC5A5, SLC5A6, SLC5A7, SLC5A9, SLC60A2, SLC61A1, SLC66A1, SLC66A1LP, SLC67A2, SLC68A1, SLC6A1, SLC6A13,
SLC6A14, SLC6A20, SLC6A3, SLC6A7, SLC6A8, SLC75A1, SLC7A2, SLC7A3, SLC7A4, SLC7A5, SLC7A6, SLC7A6OS, SLC8A1, SLC8A3, SLC8B1, SLC9A1, SLC9A2, SLC9A3, SLC9A5, SLC9A6, SLC9A7, SLC9A9, SLC9B1, SLC9B2, SLC9C2,
SLC9D1, SLCO4A1, SLCO5A1, SLCO6A1, SLFN5, SLIRP, SLIT2, SLIT3, SLITRK2, SLITRK3, SLITRK5, SLITRK6, SLPI, SLTM, SLU7, SLURP1, SLX4, SLX4IP, SLX9, SMAD1, SMAD2, SMAD4, SMAD5, SMAD7, SMAD9,
SMAP1, SMAP2, SMARCA2, SMARCA4, SMARCA5, SMARCAD1, SMARCAL1, SMARCB1, SMARCC1, SMARCC2, SMARCD1, SMARCE1, SMC1A, SMC3, SMC4, SMC5, SMC6, SMCO3, SMCO4, SMCR8, SMG6, SMG7, SMG8, SMG9, SMIM14,
SMIM2, SMIM20, SMIM23, SMIM24, SMIM29, SMIM7, SMIM8, SMN2, SMO, SMOC1, SMOX, SMPD1, SMPD2, SMPDL3A, SMPDL3B, SMTN, SMTNL1, SMTNL2, SMYD2, SMYD3, SMYD4, SMYD5, SNAI1, SNAI2, SNAP23,
SNAP29, SNAP47, SNAPC4, SNAPC5, SNAPIN, SNCA, SNCAIP, SND1, SNED1, SNF8, SNIP1, SNORC, SNRK, SNRNP200, SNRNP25, SNRNP27, SNRNP35, SNRNP40, SNRNP48, SNRNP70, SNRPA, SNRPA1, SNRPC, SNRPD1, SNRPD2,
SNRPD3, SNRPG, SNTA1, SNU13, SNUPN, SNW1, SNX1, SNX10, SNX11, SNX12, SNX14, SNX16, SNX17, SNX18, SNX2, SNX21, SNX25, SNX29, SNX30, SNX31, SNX32, SNX33, SNX5, SNX9, SOAT2,
SOCS1, SOCS2, SOCS3, SOCS4, SOCS5, SOCS6, SOD1, SOD2, SOD3, SON, SORBS1, SORBS2, SORCS1, SORCS3, SORL1, SORT1, SOS1, SOS2, SOST, SOWAHB, SOWAHC, SOWAHD, SOX11, SOX15, SOX17,
SOX2, SOX30, SOX4, SOX6, SOX7, SOX8, SOX9, SP1, SP100, SP110, SP2, SP3, SP4, SP6, SPACA9, SPACDR, SPAG16, SPAG17, SPAG4, SPAG5, SPAG6, SPAG7, SPAG8, SPAG9, SPANXB1,
SPANXC, SPANXD, SPANXN4, SPARCL1, SPART, SPAST, SPATA2, SPATA20, SPATA24, SPATA25, SPATA2L, SPATA31D1, SPATA31F1, SPATA31H1, SPATA31J1, SPATA32, SPATA33, SPATA45, SPATA9, SPATC1, SPATS2, SPATS2L, SPC25, SPCS2, SPCS3,
SPDL1, SPDYC, SPECC1, SPEF1, SPEG, SPEN, SPG11, SPG21, SPHK1, SPHKAP, SPIC, SPICE1, SPIDR, SPIN1, SPIN2A, SPIN2B, SPINDOC, SPINK5, SPINK6, SPINK7, SPINK8, SPINK9, SPINT1, SPIRE1, SPMAP1,
SPMAP2, SPMIP3, SPMIP8, SPMIP9, SPN, SPNS1, SPOCK1, SPOCK2, SPON2, SPOPL, SPP1, SPPL2A, SPR, SPRED2, SPRR1A, SPRR3, SPRR4, SPRTN, SPRY1, SPRY2, SPRY4, SPRYD3, SPRYD4, SPRYD7, SPSB3,
SPTB, SPTBN2, SPTBN4, SPTLC1, SPTY2D1, SPX, SPZ1, SQLE, SQOR, SQSTM1, SRA1, SRARP, SRBD1, SRC, SRCAP, SRD5A3, SREBF2, SREK1, SREK1IP1, SRF, SRFBP1, SRGAP2, SRM, SRMS, SRP19,
SRP54, SRP72, SRPK1, SRPK3, SRPRB, SRPX2, SRRD, SRRM1, SRRM2, SRRM3, SRRM4, SRRM5, SRRT, SRSF1, SRSF10, SRSF11, SRSF2, SRSF3, SRSF4, SRSF5, SRSF6, SRSF7, SRSF9, SRY, SS18,
SS18L1, SS18L2, SSB, SSBP1, SSBP2, SSC5D, SSH1, SSH2, SSMEM1, SSR1, SSR3, SSR4, SSRP1, SSTR1, SSTR2, ST13, ST18, ST3GAL1, ST3GAL5, ST3GAL6, ST6GALNAC1, ST6GALNAC2, ST6GALNAC4, ST7, ST7-OT4,
ST8SIA1, ST8SIA3, ST8SIA4, ST8SIA5, ST8SIA6, STAB1, STAC2, STAG1, STAG2, STAG3, STAM, STAM2, STAMBP, STAP2, STARD13, STARD3, STARD3NL, STARD4, STARD5, STARD6, STARD7, STARD8, STARD9, STAT1, STAT2,
STAT3, STAT5A, STAT5B, STAU1, STAU2, STC1, STC2, STEAP1, STEAP2, STEEP1, STIM1, STIM2, STIMATE-MUSTN1, STING1, STIP1, STK10, STK11, STK16, STK17A, STK26, STK32A, STK32B, STK32C, STK33, STK35,
STK36, STK39, STK4, STK40, STKLD1, STMN1, STMN4, STN1, STOM, STOML1, STOML2, STOML3, STON2, STOX1, STPG4, STRA8, STRAP, STRIP1, STRIP2, STRN, STRN3, STT3A, STUB1, STX10, STX11,
STX12, STX16, STX17, STX18, STX2, STX4, STX5, STX6, STX8, STXBP3, STXBP4, STXBP5, STXBP6, STYX, STYXL1, STYXL2, SUB1, SUCLA2, SUCLG1, SUCLG2, SUCO, SUDS3, SUFU, SUGCT, SUGP1,
SUGP2, SUGT1, SULF1, SULT1A1, SULT1A2, SULT1A4, SULT1C2, SULT1C3, SULT1E1, SULT2A1, SULT2B1, SUMF1, SUMF2, SUMO1, SUMO2, SUMO4, SUN2, SUOX, SUPT16H, SUPT20H, SUPT4H1, SUPT5H, SUPT6H, SUPV3L1, SURF1,
SURF2, SURF6, SUSD2, SUSD3, SUSD4, SUSD6, SUZ12, SV2B, SV2C, SVBP, SVEP1, SVIL, SVOPL, SWAP70, SWI5, SWSAP1, SWT1, SYAP1, SYCE1L, SYCE3, SYCP2L, SYDE1, SYF2, SYK, SYMPK,
SYN1, SYNCRIP, SYNDIG1, SYNDIG1L, SYNE1, SYNE2, SYNGR2, SYNGR4, SYNJ2, SYNPO2, SYNPO2L, SYNRG, SYP, SYPL1, SYPL2, SYT10, SYT12, SYT14, SYT15, SYT16, SYT17, SYT2, SYT5, SYT6, SYT8,
SYT9, SYTL1, SYTL2, SYTL3, SYTL4, SYVN1, SZRD1, TAAR1, TAB1, TAB3, TAC1, TACC1, TACC2, TACC3, TACO1, TACSTD2, TADA1, TADA2B, TADA3, TAF1, TAF10, TAF12, TAF13, TAF15, TAF1A,
TAF4, TAF4B, TAF5, TAF6L, TAF7, TAF8, TAFA1, TAFA2, TAFA5, TAFAZZIN, TAGAP, TALDO1, TAMALIN, TANC2, TANGO2, TANGO6, TANK, TAOK1, TAPBPL, TAPT1, TARBP1, TARBP2, TARDBP, TARS1, TARS2,
TAS1R1, TAS2R42, TASL, TASOR, TASOR2, TASP1, TATDN2, TATDN3, TAX1BP1, TAX1BP3, TBATA, TBC1D1, TBC1D10B, TBC1D12, TBC1D13, TBC1D14, TBC1D15, TBC1D19, TBC1D2, TBC1D21, TBC1D22A, TBC1D22B, TBC1D23, TBC1D25, TBC1D26,
TBC1D28, TBC1D2B, TBC1D3, TBC1D30, TBC1D31, TBC1D3B, TBC1D3C, TBC1D3F, TBC1D3H, TBC1D4, TBC1D5, TBC1D8, TBC1D8B, TBCA, TBCC, TBCE, TBCEL, TBCK, TBK1, TBKBP1, TBL1X, TBL1XR1, TBL1Y, TBL3, TBP,
TBPL2, TBR1, TBX10, TBX18, TBX19, TBX2, TBX20, TBX21, TBX22, TBX4, TBX5, TC2N, TCAF2, TCEA1, TCEA2, TCEA3, TCEAL1, TCEAL2, TCEAL7, TCERG1, TCF12, TCF20, TCF21, TCF25, TCF3,
TCF4, TCF7L2, TCFL5, TCHH, TCIM, TCIRG1, TCN1, TCOF1, TCP1, TCP10L2, TCP10L3, TCP11L1, TCP11L2, TCTA, TCTN1, TCTN2, TDG, TDO2, TDRD1, TDRD10, TDRD12, TDRD3, TDRD5, TDRD7, TDRD9,
TDRP, TEAD4, TEC, TECPR1, TECR, TECTA, TEDC1, TEDC2, TEF, TEK, TEKT2, TEKT3, TEKT4, TEKT5, TEKTIP1, TEKTL1, TELO2, TENM1, TENM2, TENM3, TENT4A, TENT5A, TENT5C, TEP1, TERB1,
TERB2, TERF2, TERF2IP, TES, TESC, TESK2, TESMIN, TESPA1, TET1, TET2, TET3, TEX13B, TEX14, TEX22, TEX26, TEX29, TEX35, TEX47, TEX9, TF, TFAM, TFAP2A, TFAP2B, TFAP2C, TFAP2D,
TFAP4, TFB1M, TFDP1, TFDP2, TFG, TFIP11, TFPI, TFPT, TFR2, TFRC, TGDS, TGFA, TGFB1I1, TGFBR3, TGIF1, TGIF2LY, TGM1, TGM2, TGM5, TGM6, TGOLN2, TGS1, THADA, THAP11, THAP12,
THAP2, THAP4, THAP5, THAP7, THAP9, THBD, THBS1, THBS2, THEM4, THEM6, THEMIS, THEMIS2, THG1L, THNSL1, THOC1, THOC2, THOC3, THOC6, THOC7, THOP1, THRA, THRAP3, THRB, THSD1, THSD4,
THSD7B, THUMPD1, THUMPD2, THUMPD3, THYN1, TIAM1, TIAM2, TICAM1, TIFA, TIGAR, TIGD1, TIGD3, TIGD4, TIGD7, TIMCC, TIMELESS, TIMM10, TIMM10B, TIMM13, TIMM17A, TIMM17B, TIMM21, TIMM23B, TIMM29, TIMM44,
TIMM50, TIMM8B, TIMM9, TIMMDC1, TIMP2, TINAG, TIPARP, TIPE3, TIPIN, TIPRL, TJAP1, TJP1, TJP2, TJP3, TK1, TKT, TKTL2, TLCD1, TLCD2, TLCD3B, TLE1, TLE3, TLK1, TLN1, TLN2,
TLR3, TLR4, TLR5, TLR9, TLX2, TLX3, TM2D1, TM2D2, TM2D3, TM7SF3, TM9SF1, TM9SF2, TM9SF3, TM9SF4, TMA16, TMA7, TMBIM1, TMBIM6, TMC1, TMC2, TMC5, TMC6, TMC7, TMC8, TMCC1,
TMCC3, TMCO6, TMED10, TMED2, TMED3, TMED4, TMED5, TMED9, TMEFF2, TMEM106C, TMEM107, TMEM109, TMEM115, TMEM116, TMEM119, TMEM120B, TMEM121, TMEM126B, TMEM127, TMEM131, TMEM131L, TMEM132B, TMEM132C, TMEM134, TMEM138,
TMEM139, TMEM140, TMEM141, TMEM143, TMEM144, TMEM145, TMEM150A, TMEM151A, TMEM151B, TMEM156, TMEM160, TMEM161A, TMEM164, TMEM165, TMEM168, TMEM170B, TMEM171, TMEM176B, TMEM177, TMEM181, TMEM182, TMEM184B, TMEM184C, TMEM192, TMEM196,
TMEM200A, TMEM200C, TMEM202, TMEM205, TMEM208, TMEM215, TMEM218, TMEM219, TMEM222, TMEM223, TMEM225, TMEM229A, TMEM230, TMEM231, TMEM232, TMEM233, TMEM234, TMEM235, TMEM237, TMEM243, TMEM248, TMEM25, TMEM252, TMEM254, TMEM258,
TMEM259, TMEM263, TMEM266, TMEM268, TMEM35B, TMEM38A, TMEM38B, TMEM39A, TMEM39B, TMEM40, TMEM41A, TMEM41B, TMEM43, TMEM44, TMEM45A, TMEM47, TMEM50B, TMEM51-AS2, TMEM52B, TMEM61, TMEM62, TMEM63B, TMEM63C, TMEM65, TMEM67,
TMEM68, TMEM69, TMEM70, TMEM71, TMEM72, TMEM74, TMEM74B, TMEM78, TMEM79, TMEM87A, TMEM87B, TMEM88, TMEM8B, TMEM9, TMEM98, TMEM9B, TMF1, TMIE, TMIGD1, TMOD1, TMOD3, TMPO, TMPRSS11B, TMPRSS11D, TMPRSS11F,
TMPRSS12, TMPRSS15, TMPRSS3, TMPRSS4, TMPRSS7, TMTC1, TMTC2, TMTC3, TMTC4, TMUB1, TMUB2, TMX2, TMX3, TMX4, TNC, TNFAIP1, TNFAIP2, TNFAIP3, TNFAIP6, TNFAIP8, TNFRSF10A, TNFRSF10B, TNFRSF10C, TNFRSF11B, TNFRSF12A,
TNFRSF13B, TNFRSF14, TNFRSF17, TNFRSF19, TNFRSF1A, TNFRSF1B, TNFRSF21, TNFRSF8, TNFSF10, TNFSF12, TNFSF13B, TNFSF15, TNFSF18, TNFSF4, TNFSF9, TNIK, TNIP1, TNIP2, TNIP3, TNK1, TNK2, TNKS, TNN, TNNC1, TNPO1,
TNPO2, TNPO3, TNR, TNRC18, TNRC6A, TNS1, TNS4, TOB1, TOGARAM2, TOLLIP, TOM1, TOM1L1, TOM1L2, TOMM20, TOMM22, TOMM40, TOMM40L, TOMM5, TOMM6, TOMM70, TOP1, TOP1MT, TOP2A, TOP2B, TOP3A,
TOPAZ1, TOPBP1, TOPORS, TOR1A, TOR1AIP1, TOR1B, TOR3A, TOX, TOX4, TP53, TP53AIP1, TP53BP1, TP53BP2, TP53I11, TP53I3, TP53RK, TP63, TP73, TPBG, TPCN2, TPD52, TPD52L1, TPD52L2, TPD52L3, TPGS2,
TPH1, TPH2, TPI1, TPK1, TPM1, TPM3, TPM4, TPMT, TPP1, TPP2, TPPP2, TPPP3, TPR, TPRA1, TPRG1, TPRKB, TPRN, TPRX1, TPSAB1, TPSD1, TPST1, TPT1, TPX2, TRA2A, TRA2B,
TRABD, TRABD2A, TRADD, TRAF1, TRAF2, TRAF3IP2, TRAF3IP3, TRAF4, TRAF5, TRAF6, TRAF7, TRAFD1, TRAIP, TRAK1, TRAK2, TRAM1, TRAM2, TRANK1, TRAP1, TRAPPC1, TRAPPC11, TRAPPC12, TRAPPC14, TRAPPC2, TRAPPC2L,
TRAPPC3, TRAPPC4, TRAPPC6B, TRAPPC8, TRARG1, TRDMT1, TREM1, TREM2, TREML2, TREML4, TRERF1, TREX1, TRIAP1, TRIB2, TRIB3, TRIM11, TRIM13, TRIM14, TRIM17, TRIM2, TRIM21, TRIM22, TRIM23, TRIM24, TRIM25,
TRIM28, TRIM29, TRIM32, TRIM33, TRIM35, TRIM37, TRIM38, TRIM41, TRIM42, TRIM43, TRIM44, TRIM45, TRIM47, TRIM49C, TRIM5, TRIM50, TRIM51, TRIM52, TRIM55, TRIM56, TRIM58, TRIM59, TRIM60, TRIM64C, TRIM65,
TRIM66, TRIM67, TRIM68, TRIM69, TRIM7, TRIM71, TRIM73, TRIM8, TRIML1, TRIML2, TRIO, TRIOBP, TRIP11, TRIP12, TRIP4, TRIP6, TRIR, TRMO, TRMT1, TRMT10B, TRMT10C, TRMT112, TRMT1L, TRMT2A, TRMT6,
TRMT61B, TRMT9B, TRMU, TRNAU1AP, TRNT1, TRO, TROAP, TRPA1, TRPC1, TRPC4AP, TRPC7, TRPM1, TRPM4, TRPM5, TRPM6, TRPM7, TRPT1, TRPV2, TRRAP, TRUB1, TSACC, TSC1, TSC2, TSC22D2, TSC22D4,
TSEN15, TSEN2, TSEN34, TSEN54, TSFM, TSG101, TSGA10, TSHR, TSHZ1, TSHZ2, TSHZ3, TSLIG1, TSLIG2, TSLIG3A, TSLIG3B, TSLIG3C, TSNAX, TSNAXIP1, TSPAN12, TSPAN16, TSPAN32, TSPAN33, TSPAN6, TSPEAR, TSPO,
TSPOAP1, TSPYL1, TSPYL2, TSPYL4, TSR1, TSR2, TSR3, TSSC4, TST, TSTD1, TSTD2, TTC1, TTC12, TTC16, TTC19, TTC21B, TTC22, TTC23, TTC23L, TTC24, TTC27, TTC31, TTC32, TTC33, TTC38,
TTC39A, TTC4, TTC5, TTC7A, TTC7B, TTC8, TTC9C, TTF1, TTF2, TTI1, TTI2, TTK, TTLL1, TTLL10, TTLL11, TTLL12, TTLL13, TTLL2, TTLL5, TTLL6, TTLL8, TTLL9, TTN, TTPAL, TTR,
TTYH1, TTYH3, TUBA1A, TUBA1B, TUBA1C, TUBA3C, TUBA3E, TUBA4A, TUBA8, TUBAL3, TUBB1, TUBB2A, TUBB2B, TUBB3, TUBB4A, TUBB4B, TUBB6, TUBB8, TUBD1, TUBE1, TUBG1, TUBG2, TUBGCP2, TUBGCP3, TUBGCP4,
TUBGCP5, TUBGCP6, TUFM, TUFT1, TULP2, TULP3, TULP4, TUSC1, TUSC2, TUSC3, TUT7, TVP23A, TWF1, TWNK, TWSG1, TXLNA, TXLNB, TXLNG, TXN, TXN2, TXNDC11, TXNDC15, TXNDC16, TXNDC17, TXNDC8,
TXNDC9, TXNIP, TXNL1, TXNRD1, TXNRD2, TXNRD3, TYK2, TYMP, TYMS, TYSND1, TYW1, TYW2, TYW3, U2AF1, U2AF1L4, U2AF2, U2SURP, UAP1, UAP1L1, UBA1, UBA2, UBA3, UBA52, UBA7, UBAC1,
UBAC2, UBALD1, UBAP1, UBAP2, UBAP2L, UBASH3B, UBB, UBC, UBE2C, UBE2D1, UBE2D2, UBE2D4, UBE2E1, UBE2E2, UBE2E3, UBE2F, UBE2G1, UBE2H, UBE2I, UBE2J1, UBE2K, UBE2L6, UBE2M, UBE2N, UBE2NL,
UBE2S, UBE2T, UBE2U, UBE2W, UBE2Z, UBE3A, UBE3B, UBE3C, UBE3D, UBE4A, UBE4B, UBFD1, UBL4B, UBL7, UBLCP1, UBN2, UBQLN1, UBQLN2, UBQLNL, UBR2, UBR3, UBR4, UBR5, UBR7, UBTD1,
UBTD2, UBTF, UBXN1, UBXN10, UBXN11, UBXN4, UBXN6, UBXN7, UCHL3, UCHL5, UCK1, UCKL1, UCMA, UCN, UCN3, UCP1, UCP2, UCP3, UEVLD, UFC1, UFM1, UFSP1, UFSP2, UGDH, UGGT2,
UGT3A2, UGT8, UHRF2, UIMC1, ULK2, ULK3, UMODL1, UMODL1-AS1, UMPS, UNC13A, UNC13C, UNC50, UNC5C, UNC5CL, UNC5D, UNC93A, UNC93B1, UNG, UNK, UPF1, UPF3A, UPF3B, UPK1B, UPK3A, UPK3BL2,
UPP1, UPRT, UQCC1, UQCC3, UQCC4, UQCRB, UQCRC1, UQCRC2, UQCRFS1, UQCRH, UQCRQ, URB1, URB2, URGCP, URM1, UROC1, UROD, UROS, USE1, USF1, USF3, USH1C, USH1G, USO1, USP10,
USP12, USP13, USP17L10, USP17L13, USP17L15, USP17L18, USP17L2, USP17L20, USP17L21, USP18, USP2, USP20, USP22, USP24, USP25, USP28, USP30, USP31, USP32, USP34, USP36, USP37, USP4, USP42, USP43,
USP44, USP45, USP46, USP47, USP48, USP49, USP5, USP53, USP54, USP6, USP6NL, USP7, USP9X, USPL1, UTP14A, UTP14C, UTP18, UTP23, UTP25, UTP3, UTP4, UTP6, UTRN, UTS2B, UVSSA,
UXT, VAC14, VAMP5, VAMP7, VAMP8, VANGL1, VAPA, VAPB, VASH1, VASH2, VASP, VAV2, VAV3, VBP1, VCF1, VCF2, VCL, VCP, VCPKMT, VDAC1, VDAC2, VDAC3, VEGFA, VEGFD, VENTX,
VEPH1, VEZF1, VEZT, VGLL4, VIM, VIP, VIPAS39, VIPR1, VIPR2, VIRMA, VIT, VMA12, VMA22, VMO1, VNN3P, VPS13A, VPS13B, VPS13C, VPS16, VPS25, VPS26A, VPS26C, VPS28, VPS29, VPS33A,
VPS33B, VPS35, VPS36, VPS37A, VPS37B, VPS37C, VPS41, VPS45, VPS4A, VPS4B, VPS50, VPS51, VPS53, VPS9D1, VRK1, VRK2, VRK3, VRTN, VSIG1, VSIG2, VSIG8, VSTM2A, VSTM2L, VSTM4, VSTM5,
VSX2, VTI1A, VTI1B, VWA1, VWA2, VWA3A, VWA5A, VWA5B1, VWA5B2, VWA8, VXN, WAPL, WAS, WASF1, WASF2, WASF3, WASH4P, WASHC2A, WASHC4, WASHC5, WASL, WBP1, WBP11, WBP1L, WBP4,
WDCP, WDFY1, WDFY3, WDFY4, WDHD1, WDR1, WDR12, WDR13, WDR18, WDR19, WDR24, WDR25, WDR26, WDR3, WDR31, WDR33, WDR35, WDR36, WDR37, WDR41, WDR43, WDR44, WDR46, WDR47, WDR48,
WDR53, WDR54, WDR55, WDR59, WDR5B, WDR62, WDR7, WDR72, WDR73, WDR75, WDR76, WDR77, WDR81, WDR83, WDR87, WDR90, WDR91, WDR93, WEE1, WEE2, WFDC1, WFDC3, WFDC5, WFDC8, WFDC9,
WFIKKN1, WFIKKN2, WHAMM, WHRN, WIF1, WIPF2, WIPF3, WIPI1, WIZ, WNK1, WNK2, WNK3, WNK4, WNT10A, WNT16, WNT2, WNT7B, WNT8A, WNT8B, WRAP53, WRAP73, WRN, WRNIP1, WSB2, WSCD2,
WTAP, WWC1, WWC2, WWC3, WWOX, WWP2, WWTR1, XAF1, XAGE2, XAGE3, XBP1, XG, XIAP, XK, XKR3, XKR4, XKR6, XKR9, XKRX, XPA, XPC, XPNPEP1, XPNPEP2, XPNPEP3, XPO1,
XPO5, XPO7, XRCC1, XRCC4, XRCC5, XRCC6, XRN1, XRN2, XTBD1, XYLB, XYLT1, YA011, YAE1, YAF2, YAP1, YARS1, YARS2, YBEY, YBX1, YBX3, YES1, YI025, YI029, YIF1B, YIPF2,
YIPF4, YIPF6, YIPF7, YJU2, YJU2B, YK004, YK019, YKT6, YLPM1, YO026, YOD1, YP021, YPEL1, YPEL2, YPEL3, YPEL4, YQ037, YRDC, YTHDF2, YU007, YWHAB, YWHAE, YWHAG, YWHAQ, YWHAZ,
YY1, YY2, ZAR1L, ZBED11, ZBED4, ZBED5, ZBED8, ZBED8L, ZBTB1, ZBTB10, ZBTB11, ZBTB14, ZBTB17, ZBTB2, ZBTB21, ZBTB25, ZBTB26, ZBTB3, ZBTB33, ZBTB34, ZBTB35, ZBTB37, ZBTB39, ZBTB4, ZBTB41,
ZBTB44, ZBTB45, ZBTB46, ZBTB5, ZBTB7A, ZBTB7B, ZBTB8A, ZC2HC1A, ZC2HC1B, ZC2HC1C, ZC3H11A, ZC3H11D, ZC3H12D, ZC3H13, ZC3H14, ZC3H15, ZC3H18, ZC3H4, ZC3H6, ZC3H7A, ZC3H8, ZC3HAV1, ZC3HC1, ZC4H2, ZCCHC10,
ZCCHC12, ZCCHC17, ZCCHC2, ZCCHC24, ZCCHC4, ZCCHC7, ZCCHC8, ZCCHC9, ZCWPW1, ZCWPW2, ZDBF2, ZDHHC1, ZDHHC11, ZDHHC11B, ZDHHC12, ZDHHC15, ZDHHC18, ZDHHC20, ZDHHC23, ZDHHC3, ZDHHC5, ZDHHC7, ZDHHC9, ZEB1, ZFAND1,
ZFAND2A, ZFAND2B, ZFAND3, ZFAND4, ZFAND6, ZFC3H1, ZFHX2, ZFHX3, ZFHX4, ZFP2, ZFP28, ZFP3, ZFP30, ZFP36, ZFP36L1, ZFP36L2, ZFP41, ZFP42, ZFP69B, ZFP90, ZFPL1, ZFPM2, ZFR, ZFR2, ZFTRAF1,
ZFX, ZFY, ZFYVE1, ZFYVE16, ZFYVE19, ZFYVE26, ZFYVE27, ZGLP1, ZGPAT, ZHX2, ZHX3, ZIC1, ZIC3, ZIK1, ZIM3, ZKSCAN1, ZKSCAN3, ZKSCAN4, ZKSCAN5, ZKSCAN7, ZMAT2, ZMAT5, ZMIZ2, ZMPSTE24, ZMYM2,
ZMYM3, ZMYM4, ZMYM5, ZMYND11, ZMYND19, ZMYND8, ZNF106, ZNF114, ZNF124, ZNF132, ZNF133, ZNF134, ZNF135, ZNF14, ZNF140, ZNF142, ZNF143, ZNF146, ZNF148, ZNF157, ZNF16, ZNF160, ZNF165, ZNF169, ZNF177,
ZNF18, ZNF180, ZNF184, ZNF185, ZNF195, ZNF197, ZNF20, ZNF200, ZNF207, ZNF211, ZNF213, ZNF215, ZNF217, ZNF219, ZNF22, ZNF226, ZNF227, ZNF23, ZNF232, ZNF233, ZNF24, ZNF250, ZNF251, ZNF263, ZNF266,
ZNF268, ZNF274, ZNF275, ZNF276, ZNF277, ZNF280A, ZNF280C, ZNF280D, ZNF282, ZNF287, ZNF296, ZNF3, ZNF30, ZNF300, ZNF304, ZNF317, ZNF318, ZNF322, ZNF324, ZNF326, ZNF329, ZNF333, ZNF33A, ZNF33B, ZNF34,
ZNF341, ZNF343, ZNF345, ZNF346, ZNF354A, ZNF354B, ZNF354C, ZNF358, ZNF362, ZNF366, ZNF367, ZNF37A, ZNF382, ZNF383, ZNF384, ZNF385A, ZNF385D, ZNF391, ZNF394, ZNF407, ZNF410, ZNF414, ZNF415, ZNF417, ZNF419,
ZNF420, ZNF426, ZNF428, ZNF43, ZNF436, ZNF438, ZNF439, ZNF44, ZNF440, ZNF443, ZNF444, ZNF445, ZNF446, ZNF45, ZNF451, ZNF454, ZNF460, ZNF462, ZNF467, ZNF470, ZNF471, ZNF473, ZNF474, ZNF48, ZNF480,
ZNF483, ZNF484, ZNF485, ZNF487, ZNF488, ZNF490, ZNF497, ZNF500, ZNF501, ZNF502, ZNF503, ZNF507, ZNF511, ZNF512, ZNF512B, ZNF513, ZNF514, ZNF516, ZNF518B, ZNF521, ZNF526, ZNF527, ZNF529, ZNF530, ZNF532,
ZNF540, ZNF541, ZNF543, ZNF544, ZNF546, ZNF547, ZNF548, ZNF549, ZNF554, ZNF555, ZNF557, ZNF558, ZNF559, ZNF561, ZNF562, ZNF565, ZNF566, ZNF567, ZNF569, ZNF570, ZNF572, ZNF573, ZNF574, ZNF575, ZNF576,
ZNF577, ZNF579, ZNF580, ZNF581, ZNF582, ZNF583, ZNF584, ZNF585A, ZNF585B, ZNF586, ZNF587, ZNF589, ZNF592, ZNF593, ZNF598, ZNF605, ZNF606, ZNF607, ZNF608, ZNF609, ZNF610, ZNF614, ZNF615, ZNF618, ZNF619,
ZNF620, ZNF622, ZNF623, ZNF624, ZNF628, ZNF638, ZNF639, ZNF641, ZNF644, ZNF646, ZNF648, ZNF649, ZNF653, ZNF655, ZNF658, ZNF66, ZNF660, ZNF662, ZNF667, ZNF668, ZNF669, ZNF672, ZNF677, ZNF678, ZNF682,
ZNF683, ZNF684, ZNF687, ZNF688, ZNF689, ZNF69, ZNF691, ZNF695, ZNF696, ZNF7, ZNF70, ZNF700, ZNF701, ZNF703, ZNF704, ZNF706, ZNF707, ZNF709, ZNF710, ZNF711, ZNF740, ZNF746, ZNF749, ZNF750, ZNF75A,
ZNF75D, ZNF76, ZNF763, ZNF766, ZNF768, ZNF770, ZNF773, ZNF774, ZNF776, ZNF777, ZNF778, ZNF780A, ZNF780B, ZNF782, ZNF783, ZNF784, ZNF787, ZNF79, ZNF791, ZNF792, ZNF799, ZNF8, ZNF80, ZNF800, ZNF804A,
ZNF804B, ZNF805, ZNF81, ZNF812P, ZNF816, ZNF827, ZNF83, ZNF830, ZNF837, ZNF839, ZNF84, ZNF844, ZNF846, ZNF85, ZNF852, ZNF860, ZNF875, ZNF90, ZNFX1, ZNG1A, ZNG1B, ZNG1E, ZNG1F, ZNHIT1, ZNHIT3,
ZNHIT6, ZNRD2, ZNRF1, ZNRF3, ZP2, ZPR1, ZRANB1, ZRANB3, ZSCAN1, ZSCAN12, ZSCAN16, ZSCAN18, ZSCAN2, ZSCAN20, ZSCAN21, ZSCAN22, ZSCAN23, ZSCAN29, ZSCAN30, ZSCAN31, ZSCAN4, ZSCAN5A, ZSCAN5B, ZSCAN5C, ZSCAN9,
ZSWIM1, ZSWIM2, ZSWIM3, ZSWIM4, ZSWIM6, ZSWIM7, ZSWIM8, ZW10, ZWILCH, ZWINT, ZYX
